Organism: Homo sapiens
Source: CellMarker 2.0
Tissue: Bronchial vessel
Condition: normal

Marker genes (4):
- CD3E (CD3 epsilon subunit of T-cell receptor complex): experiment (PMID 33208946)
- CD8A (CD8 subunit alpha): experiment (PMID 33208946)
- FCER1G (Fc epsilon receptor Ig): experiment (PMID 33208946)
- TYROBP (transmembrane immune signaling adaptor TYROBP): experiment (PMID 33208946)

Cell type: Natural killer T(NKT) cell, Bronchial vessel
Papers: A molecular cell atlas of the human lung from single-cell RNA sequencing. Nature 2020 (PMID 33208946)
